# Melanoma A-375 BTO:0002806 4hrs 25cm

Organism: Homo sapiens
Source: Enrichr library ProteomicsDB 2020
Set type: proteins with high abundance in a cell line or tissue by mass spectrometry
Resource: https://www.proteomicsdb.org/

Genes (149):
- SENP6 (SUMO specific peptidase 6)
- CBFA2T2 (CBFA2/RUNX1 partner transcriptional co-repressor 2)
- ZBTB2 (zinc finger and BTB domain containing 2)
- S100A1 (S100 calcium binding protein A1)
- ZHX3 (zinc fingers and homeoboxes 3)
- CAPS (calcyphosine)
- LYST (lysosomal trafficking regulator)
- RPL26 (ribosomal protein L26)
- RPL7 (ribosomal protein L7)
- S100B (S100 calcium binding protein B)
- CSPP1 (centrosome and spindle pole associated protein 1)
- MED27 (mediator complex subunit 27)
- RAI1 (retinoic acid induced 1)
- MELTF (melanotransferrin)
- STOML2 (stomatin like 2)
- CDC42EP3 (CDC42 effector protein 3)
- SPATS2L (spermatogenesis associated serine rich 2 like)
- PLXNA2 (plexin A2)
- PFDN2 (prefoldin subunit 2)
- RPS27 (ribosomal protein S27)
- PHF12 (PHD finger protein 12)
- SH3BGRL3 (SH3 domain binding glutamate rich protein like 3)
- TNRC18 (trinucleotide repeat containing 18)
- NES (nestin)
- SIK2 (salt inducible kinase 2)
- RPLP2 (ribosomal protein lateral stalk subunit P2)
- SDF2 (stromal cell derived factor 2)
- PHF21A (PHD finger protein 21A)
- AHDC1 (AT-hook DNA binding motif containing 1)
- SHROOM3 (shroom family member 3)
- NDUFAB1 (NADH:ubiquinone oxidoreductase subunit AB1)
- COX5B (cytochrome c oxidase subunit 5B)
- USP40 (ubiquitin specific peptidase 40)
- FAAP100 (FA core complex associated protein 100)
- LPCAT2 (lysophosphatidylcholine acyltransferase 2)
- ITGB8 (integrin subunit beta 8)
- ANPEP (alanyl aminopeptidase, membrane)
- CAPN5 (calpain 5)
- NDEL1 (nudE neurodevelopment protein 1 like 1)
- TPCN1 (two pore segment channel 1)
- SEC61G (SEC61 translocon subunit gamma)
- IRS2 (insulin receptor substrate 2)
- RPLP0 (ribosomal protein lateral stalk subunit P0)
- MAPK1IP1L (mitogen-activated protein kinase 1 interacting protein 1 like)
- NAB2 (NGFI-A binding protein 2)
- SYNM (synemin)
- HSBP1 (heat shock factor binding protein 1)
- TTC21B (tetratricopeptide repeat domain 21B)
- EVI5 (ecotropic viral integration site 5)
- MTAP (methylthioadenosine phosphorylase)
- REST (RE1 silencing transcription factor)
- KBTBD2 (kelch repeat and BTB domain containing 2)
- TUSC3 (tumor suppressor candidate 3)
- PRKD1 (protein kinase D1)
- CSPG4 (chondroitin sulfate proteoglycan 4)
- DERL2 (derlin 2)
- FRMD6 (FERM domain containing 6)
- GTF2IRD1 (GTF2I repeat domain containing 1)
- PLOD3 (procollagen-lysine,2-oxoglutarate 5-dioxygenase 3)
- STARD13 (StAR related lipid transfer domain containing 13)
- OSBPL10 (oxysterol binding protein like 10)
- CDC37 (cell division cycle 37, HSP90 cochaperone)
- SERBP1 (SERPINE1 mRNA binding protein 1)
- RAD23B (RAD23 nucleotide excision repair protein B)
- PRKCSH (PRKCSH beta subunit of glucosidase II)
- FBXL20 (F-box and leucine rich repeat protein 20)
- RGL2 (ral guanine nucleotide dissociation stimulator like 2)
- TBX3 (T-box transcription factor 3)
- PPT2 (palmitoyl-protein thioesterase 2)
- RPS19 (ribosomal protein S19)
- LSM5 (LSM5 homolog, U6 small nuclear RNA and mRNA degradation associated)
- MAGEA4 (MAGE family member A4)
- EIF4EBP1 (eukaryotic translation initiation factor 4E binding protein 1)
- H1-2 (H1.2 linker histone, cluster member)
- C1QBP (complement C1q binding protein)
- RPL29 (ribosomal protein L29)
- INPP5F (inositol polyphosphate-5-phosphatase F)
- GEMIN7 (gem nuclear organelle associated protein 7)
- TOMM6 (translocase of outer mitochondrial membrane 6)
- FBXO11 (F-box protein 11)
- FRMD4A (FERM domain containing 4A)
- S100A13 (S100 calcium binding protein A13)
- HMGA2 (high mobility group AT-hook 2)
- BARD1 (BRCA1 associated RING domain 1)
- TBL1X (transducin beta like 1 X-linked)
- LMTK2 (lemur tail kinase 2)
- PPM1G (protein phosphatase, Mg2+/Mn2+ dependent 1G)
- KHDRBS1 (KH RNA binding domain containing, signal transduction associated 1)
- MT2A (metallothionein 2A)
- SH3PXD2A (SH3 and PX domains 2A)
- ALDH1A3 (aldehyde dehydrogenase 1 family member A3)
- HPCAL1 (hippocalcin like 1)
- FKBP10 (FKBP prolyl isomerase 10)
- QDPR (quinoid dihydropteridine reductase)
- CRTC1 (CREB regulated transcription coactivator 1)
- POLI (DNA polymerase iota)
- FARP1 (FERM, ARH/RhoGEF and pleckstrin domain protein 1)
- ATP5PF (ATP synthase peripheral stalk subunit F6)
- TBP (TATA-box binding protein)
- CUL7 (cullin 7)
- PYGB (glycogen phosphorylase B)
- SPRY4 (sprouty RTK signaling antagonist 4)
- AMOTL1 (angiomotin like 1)
- SMAD3 (SMAD family member 3)
- MANSC1 (MANSC domain containing 1)
- NHSL1 (NHS like 1)
- S100A6 (S100 calcium binding protein A6)
- RPLP1 (ribosomal protein lateral stalk subunit P1)
- SLC26A2 (solute carrier family 26 member 2)
- ADAT1 (adenosine deaminase tRNA specific 1)
- SLC35F3 (solute carrier family 35 member F3)
- ASB9 (ankyrin repeat and SOCS box containing 9)
- AKT3 (AKT serine/threonine kinase 3)
- KDM6A (lysine demethylase 6A)
- PLP2 (proteolipid protein 2)
- THEM4 (thioesterase superfamily member 4)
- ERO1B (endoplasmic reticulum oxidoreductase 1 beta)
- ACTG1 (actin gamma 1)
- IL13RA2 (interleukin 13 receptor subunit alpha 2)
- MRPL12 (mitochondrial ribosomal protein L12)
- SOD3 (superoxide dismutase 3)
- LARP6 (La ribonucleoprotein 6, translational regulator)
- SREBF2 (sterol regulatory element binding transcription factor 2)
- SUFU (SUFU negative regulator of hedgehog signaling)
- PXN (paxillin)
- EPC1 (enhancer of polycomb 1)
- C5orf24 (chromosome 5 open reading frame 24)
- UBQLN1 (ubiquilin 1)
- AMACR (alpha-methylacyl-CoA racemase)
- FCER1G (Fc epsilon receptor Ig)
- COL4A2 (collagen type IV alpha 2 chain)
- VIM (vimentin)
- SOX10 (SRY-box transcription factor 10)
- CASZ1 (castor zinc finger 1)
- SNX14 (sorting nexin 14)
- PDE1C (phosphodiesterase 1C)
- MOCOS (molybdenum cofactor sulfurase)
- GSN (gelsolin)
- TOMM7 (translocase of outer mitochondrial membrane 7)
- LATS1 (large tumor suppressor kinase 1)
- TNRC6C (trinucleotide repeat containing adaptor 6C)
- BCOR (BCL6 corepressor)
- TRERF1 (transcriptional regulating factor 1)
- HDGF (heparin binding growth factor)
- LOXL4 (lysyl oxidase like 4)
- ARHGAP39 (Rho GTPase activating protein 39)
- LMNA (lamin A/C)
- MPI (mannose phosphate isomerase)
- FAM168A (family with sequence similarity 168 member A)
